Charcot-Marie-Tooth disease type 4J
Homo sapiens, Alliance of Genome Resources disease annotations

A Charcot-Marie-Tooth disease type 4 that has material basis in compound heterozygous mutations in the FIG4 gene on chromosome 6q21.

Identifier: DOID:0110184
Synonyms: autosomal recessive Charcot-Marie-Tooth disease type 4J; Charcot-Marie-Tooth disease, demyelinating, type 4J; CMT4J
Parent terms: is a Charcot-Marie-Tooth disease type 4; is a autosomal recessive disease
Evidence codes: IAGP association of genotype and phenotype; IEA electronic annotation

Associated genes (1):
- FIG4 (FIG4 phosphoinositide 5-phosphatase): implicated, IAGP | implicated via orthology, IEA based on FIG4 (Dme), FIG4 (Sce), Fig4 (Mmu)
